SORD (Homo sapiens): relations recorded in curated interaction databases

SORD interacts with ABAT (BioGRID) [PMID 26344197]; ACE2 (BioGRID) [PMID 34709727]; ACOT7 (BioGRID) [PMID 22863883]; AGR2 (BioGRID) [PMID 30575818]; AHCY (IntAct) [PMID 28877994]; AKR1B1 (BioGRID) [PMID 22939629, 26344197]; ALDH7A1 (BioGRID) [PMID 26344197]; ANLN (IntAct/BioGRID) [PMID 26496610]; BCCIP (BioGRID) [PMID 22863883]; BRD4 (BioGRID) [PMID 32416067]; BROX (BioGRID) [PMID 26344197]; BSG (BioGRID) [PMID 34709727]; CAT (BioGRID) [PMID 26344197]; CAV1 (IntAct/BioGRID) [PMID 31980649]; CFAP97 (IntAct/BioGRID) [PMID 26496610]; CHORDC1 (BioGRID) [PMID 22863883]; CRYAB (BioGRID) [PMID 26344197]; CTTN (IntAct) [PMID 28877994]; DDX39A (BioGRID) [PMID 22863883]; ENG (IntAct/BioGRID) [PMID 31540324]; ETFA (BioGRID) [PMID 22939629]; FAH (BioGRID) [PMID 26344197]; FAHD1 (BioGRID) [PMID 26344197]; FAHD2A (BioGRID) [PMID 26344197]; FDPS (BioGRID) [PMID 22863883].
SORD interacts with FLAD1 (BioGRID) [PMID 22939629]; FURIN (BioGRID) [PMID 34709727]; GCLM (BioGRID) [PMID 22939629]; GDA (BioGRID) [PMID 22863883]; GH1 (IntAct) [PMID 17353931]; GPC1 (BioGRID) [PMID 27576135]; GPI (BioGRID) [PMID 26344197]; INS (BioGRID) [PMID 32457219]; KLF9 (IntAct/BioGRID) [PMID 35140242]; LDHA (BioGRID) [PMID 22863883, 26344197]; LDHAL6A (BioGRID) [PMID 26344197]; LDHAL6B (BioGRID) [PMID 26344197]; LDHB (BioGRID) [PMID 26344197]; METTL26 (BioGRID) [PMID 22939629]; MYC (BioGRID) [PMID 29467282]; MYG1 (BioGRID) [PMID 22863883]; MYH9 (IntAct/BioGRID) [PMID 26496610]; NAGK (BioGRID) [PMID 22863883]; NAPA (IntAct) [PMID 28877994]; NAPG (IntAct) [PMID 28877994]; NBEAL2 (IntAct) [PMID 29187380]; NHLRC2 (BioGRID) [PMID 30397336]; NIT2 (BioGRID) [PMID 26344197]; NME1 (BioGRID) [PMID 22863883]; NRP1 (BioGRID) [PMID 34709727].
SORD interacts with NTRK1 (BioGRID) [PMID 25921289]; NUDCD2 (BioGRID) [PMID 22939629]; NUP35 (BioGRID) [PMID 32344865]; PDLIM7 (IntAct/BioGRID) [PMID 26496610]; PFDN4 (BioGRID) [PMID 22939629]; PGD (BioGRID) [PMID 22863883]; PGM1 (BioGRID) [PMID 26344197]; PHGDH (IntAct) [PMID 28877994]; PIEZO1 (BioGRID) [PMID 22939629]; PLEKHA4 (BioGRID) [PMID 31091453]; PLEKHA7 (IntAct) [PMID 28877994]; PLS3 (BioGRID) [PMID 22863883]; PRKCE (IntAct/BioGRID) [PMID 31980649]; PRKD1 (IntAct/BioGRID) [PMID 31980649]; PRKN (BioGRID) [PMID 35256949, 35509820]; PRR11 (IntAct/BioGRID) [PMID 26186194, 28514442, 33961781]; RAD23A (BioGRID) [PMID 22939629]; RANGAP1 (BioGRID) [PMID 22939629]; RELA (BioGRID) [PMID 21988832]; RIDA (BioGRID) [PMID 35831314]; RPN1 (IntAct) [PMID 28877994]; RPRD1B (IntAct) [PMID 28877994]; RPSA (IntAct) [PMID 28877994]; RRBP1 (IntAct) [PMID 28877994]; RSPRY1 (IntAct) [PMID 28877994].
SORD interacts with SAFB (IntAct) [PMID 28877994]; SDC4 (IntAct) [PMID 28877994]; SEC13 (IntAct) [PMID 28877994]; SEC23A (IntAct) [PMID 28877994]; SEC23B (IntAct) [PMID 28877994]; SEC24C (IntAct) [PMID 28877994]; SEH1L (IntAct) [PMID 28877994]; SEMA7A (IntAct) [PMID 28877994]; SEPHS1 (IntAct) [PMID 28877994]; SEPTIN2 (IntAct) [PMID 28877994]; SEPTIN7 (IntAct) [PMID 28877994]; SERPINH1 (IntAct) [PMID 28877994]; SET (IntAct) [PMID 28877994]; SETD1A (IntAct) [PMID 28877994]; SF1 (IntAct) [PMID 28877994]; SFPQ (IntAct) [PMID 28877994]; SGF29 (IntAct) [PMID 28877994]; SGTA (IntAct) [PMID 28877994]; SH3GL1 (IntAct) [PMID 28877994]; SH3KBP1 (IntAct) [PMID 28877994]; SHBG (BIND/BioGRID/HPRD) [PMID 15862967]; SHKBP1 (IntAct) [PMID 28877994]; SIPA1L3 (IntAct) [PMID 28877994]; SLBP (IntAct) [PMID 28877994]; SMAD4 (BioGRID) [PMID 31932471].
SORD interacts with SMN1 (IntAct) [PMID 28877994]; SMN2 (IntAct) [PMID 28877994]; SMS (BioGRID) [PMID 22863883]; SMTN (IntAct) [PMID 28877994]; SNRNP70 (IntAct) [PMID 28877994]; SNW1 (IntAct) [PMID 28877994]; SNX9 (IntAct) [PMID 28877994]; SOD1 (BioGRID) [PMID 26344197]; SORBS1 (IntAct) [PMID 28877994]; SORBS2 (IntAct) [PMID 28877994]; SPATA1 (IntAct/BioGRID) [PMID 28514442]; SPINT1 (IntAct) [PMID 28877994]; SPTAN1 (IntAct) [PMID 28877994]; SPTBN1 (IntAct) [PMID 28877994]; SQSTM1 (IntAct) [PMID 28877994]; SRC (IntAct) [PMID 28877994]; SRRM2 (IntAct) [PMID 28877994]; SRRT (IntAct) [PMID 28877994]; SSR1 (IntAct) [PMID 28877994]; STOML2 (IntAct) [PMID 28877994]; STON2 (IntAct) [PMID 28877994]; TALDO1 (BioGRID) [PMID 22863883, 26344197]; TCEA1 (BioGRID) [PMID 22863883]; THOP1 (BioGRID) [PMID 22863883]; TIPRL (BioGRID) [PMID 22939629].
SORD interacts with TKFC (BioGRID) [PMID 26344197]; TNIK (IntAct) [PMID 17353931]; TOLLIP (BioGRID) [PMID 33545068]; TPI1 (BioGRID) [PMID 26344197]; TPM1 (BioGRID) [PMID 22939629]; TRIM28 (BioGRID) [PMID 29955894]; TRIM67 (BioGRID) [PMID 36215168]; VCP (BioGRID) [PMID 29540532]; ZRANB1 (BioGRID) [PMID 35944360].